# TTC9B

Organism: Homo sapiens
Source: miEAA, NPInter mature

microRNAs (2):
- hsa-miR-331-3p
- hsa-miR-4308
